# SRGAP1

Organism: Homo sapiens
Source: miEAA, miRTarBase mature

microRNAs (46):
- hsa-miR-1-3p
- hsa-miR-1247-3p
- hsa-miR-1250-3p
- hsa-miR-1306-5p
- hsa-miR-145-5p
- hsa-miR-181a-5p
- hsa-miR-1909-3p
- hsa-miR-203a-3p
- hsa-miR-204-5p
- hsa-miR-211-5p
- hsa-miR-214-3p
- hsa-miR-219b-3p
- hsa-miR-302f
- hsa-miR-3161
- hsa-miR-335-5p
- hsa-miR-3664-3p
- hsa-miR-3689d
- hsa-miR-377-5p
- hsa-miR-4287
- hsa-miR-4293
- hsa-miR-4433a-3p
- hsa-miR-4448
- hsa-miR-4534
- hsa-miR-4685-3p
- hsa-miR-4768-3p
- hsa-miR-4786-3p
- hsa-miR-4802-5p
- hsa-miR-510-5p
- hsa-miR-512-5p
- hsa-miR-6086
- hsa-miR-6132
- hsa-miR-6511b-5p
- hsa-miR-6722-3p
- hsa-miR-6746-5p
- hsa-miR-6796-3p
- hsa-miR-6811-5p
- hsa-miR-6836-5p
- hsa-miR-6851-5p
- hsa-miR-744-5p
- hsa-miR-7843-3p
- hsa-miR-7856-5p
- hsa-miR-8074
- hsa-miR-8082
- hsa-miR-92b-5p
- hsa-miR-99a-3p
- hsa-miR-99b-3p
